RNA splicing, via transesterification reactions
Gallus gallus, Gene Ontology annotations

Splicing of RNA via a series of two transesterification reactions.

Identifier: GO:0000375
Parent terms: is a RNA splicing
Child terms with annotated genes: RNA splicing, via transesterification reactions with bulged adenosine as nucleophile (214)
Aspect: biological process
Evidence codes: IEA electronic annotation; ISS sequence or structural similarity

Genes annotated directly (1):
- DBR1 (debranching RNA lariats 1): involved in, IEA; ISS

Genes annotated directly: involved in, IEA (4):
- SCAF11 (SR-related CTD-associated factor 11)
- SLU7 (SLU7 homolog, splicing factor)
- SNRNP40 (small nuclear ribonucleoprotein U5 subunit 40)
- SRSF10 (serine/arginine-rich splicing factor 10)

Further genes annotated to more specific terms (210):
A0A8V0X1H8 A0A8V0X8W5 A0A8V0X9V7 A0A8V0XAG1 A0A8V0XD43 A0A8V0XSS0 A0A8V0XSV3 A0A8V0XSV8 A0A8V0XT48 A0A8V0XTI2 A0A8V0XTN3 A0A8V0XTQ2 A0A8V0XUF3 A0A8V0XUJ3 A0A8V0XUT2 A0A8V0XX46 A0A8V0XXZ9 A0A8V0XYA7 A0A8V0XYH9 A0A8V0XYQ4 A0A8V0XZ70 A0A8V0XZ90 A0A8V0XZ92 A0A8V0XZB1 A0A8V0XZC8
A0A8V0XZG3 A0A8V0XZU9 A0A8V0Y036 A0A8V0Y0B1 A0A8V0Y0Q4 A0A8V0Y0W1 A0A8V0Y1R2 A0A8V0Y231 A0A8V0Y249 A0A8V0Y2T6 A0A8V0Y2U6 A0A8V0Y2Y5 A0A8V0Y399 A0A8V0Y3C2 A0A8V0Y3D2 A0A8V0Y3P0 A0A8V0Y3P4 A0A8V0Y5E7 A0A8V0Y5T9 A0A8V0Y6I6 A0A8V0Y6P7 A0A8V0Y7K1 A0A8V0Y7Q6 A0A8V0YUS2 AAR2
AQR BCAS2 BCLAF3 BUD13 BUD31 C9orf78 CACTIN CASC3 CCDC84 CCDC94 CDC40 CDC5L CDK13 CELF1 CELF2 CELF3 CELF4 CELF5 CELF6 CFAP410 CLNS1A COIL CRNKL1 CTNNBL1 CWC15
CWC22 CWC25 CWF19L2 DCPS DDX17 DDX20 DDX41 DDX42 DDX46 DDX5 DGCR14 DHX38 DHX40 DHX8 DNAJC17 EFTUD2 EIF4A3 FAM179B GEMIN2 GEMIN4 GEMIN5 GEMIN7 GEMIN8 GPKOW HNRNPA1
HNRNPA3 HNRNPM HNRNPU HNRNPUL1 HTATSF1 ISY1 KHDC4 LOC112530002 LOC121107541 LOC121108097 LOC121112994 LOC422214 LSM3 LSM4 LSM5 LSM6 LSM8 LUC7L LUC7L2 LUC7L3 METTL14 METTL16 METTL3 MFAP1 NCBP2
NCL NHP2 PAXBP1 PHF5A PLRG1 PPIE PPIL1 PRMT5 PRMT7 PRPF19 PRPF3 PRPF38A PRPF38B PRPF4 PRPF40A PRPF4B PRPF6 PRPF8 PSIP1 QKI RAB33A RBM10 RBM14 RBM17 RBM20
RBM22 RBM41 RBM6 RBMXL1 RNF113B RNPC3 RNPS1 RSRC1 RSRP1 SART3 SDE2 SETX SF3A1 SF3A2 SF3A3 SF3B1 SF3B3 SF3B4 SF3B5 SF3B6 SFPQ SFSWAP SLIRP SMU1 SNIP1
SNRNP200 SNRNP25 SNRNP35 SNRPA1 SNRPB2 SNRPC SNRPD1 SNRPD2 SNRPD3 SNRPE SNRPF SNRPGP15 SNRPN SNW1 SRPK1 SRPK2 SRSF1 SRSF6 STRAP SYF2 TFIP11 TRA2A TRA2B TSSC4 TXNL4A
U2AF1 USP39 USP4 USP49 WBP4 YTHDC1 ZC3H14 ZCRB1 ZMAT2 ZRSR2
